Chylomicron retention disease
Homo sapiens, Enrichr library Rare Diseases AutoRIF Gene Lists

Set type: genes associated with a disease
Resource: https://amp.pharm.mssm.edu/geneshot/

Genes (35):
ABCA1, ABCG5, ALB, ANGPTL3, ANGPTL4, APOA1, APOA5, APOB, APOC2, APOE, ARFRP1, ARL1, CD36, CUL3, FAS, GPIHBP1, KLHL12, LCAT, LDLR, LDLRAP1, LMAN1, LMF1, LPL, MCFD2, MTTP,
NOTO, NPC1L1, PCSK9, POLE, REN, SAR1A, SAR1B, SEC23A, SEC23B, TG
